Gene list: Retinal Pigment Epithelial cell - Eye
Species: Homo sapiens
Database: Enrichr library HuBMAP ASCTplusB augmented 2022
Set type: marker genes of a cell type
Resource: https://hubmapconsortium.github.io/ccf-asct-reporter/

Genes (101):
RRH CNDP1 CHRNA3 IMPG2 AC009238.7 DCDC2C SFRP5 FAM221A GSTA8P AC009237.17 PCP4 MAEL PLA2G5 LGI1 RTKN FHIT MIOXP1 DIPK1C SLC29A4 COL20A1 RGR KBTBD12 RS1 STRIP2 AIPL1
BORCS6 MIR9-1HG FAM161A KCNH5 TMEM38A LRIT1 ADAD2 BEST1 SLC7A10 ATP1B2 RYR1 SVOP TMEM235 KCNA2 RHO SLCO1C1 TTR LRAT SLC2A8 PEBP4 ADAMTSL3 PCARE EZR FAM222B ERMN
PDE6B NYX PRKCB NWD1 PLIN5 PLEKHB1 MYO6 EFR3B NPFFR1 SLC4A5 ATP2B2 SLC5A5 SLC6A13 ANKS1B SLITRK2 GNAT1 SLC22A6 AKAP6 CNDP2 SLC22A8 OR51E2 KCNA5 TLE3 PNPLA3 DBNDD2
GFAP GUCA1C C14orf180 STK24 SLC39A12 ATP1A3 CSPG5 SRGAP3 MAP3K11 ACSL6 RD3 TF CRX PRSS33 SLC30A2 SLC19A1 RPE65 TSPAN10 EMC10 RCVRN ITGB8 NEU1 GNGT1 SLC25A23 MNDA
RLBP1
